Cell type: Dendritic cell, Plasma
Species: Homo sapiens
Database: CellMarker 2.0
Cell Ontology: CL:0000451
Papers: Autoantibody-positive healthy individuals with lower lupus risk display a unique immune endotype. The Journal of allergy and clinical immunology 2020 (PMID 32446964)
Tissue: Plasma
Condition: normal

Marker genes (2):
- HLA-DR: experiment (PMID 32446964)
- ITGAX (integrin subunit alpha X): experiment (PMID 32446964)
